# pancreas induction

Organism: Danio rerio
Source: ZFIN single-gene phenotypes, by affected structure or process
Aspect: biological process

The close range interaction of two or more cells or tissues that causes the cells of the gut to change their fates and specify the development of the pancreas.

Genes whose perturbation gives this phenotype (1):
- fhl1b (four and a half LIM domains 1b): (increased occurrence) WT + MO1-fhl1b + MO2-fhl1b ZDB-PUB-160205-2; (increased occurrence) zf5Tg + MO1-fhl1b + MO2-fhl1b ZDB-PUB-160205-2; (increased occurrence) s870Tg + MO1-fhl1b + MO2-fhl1b ZDB-PUB-160205-2

Identifier: GO:0061132
Parent terms: is a organ induction; is a regulation of morphogenesis of a branching structure; is a positive regulation of epithelial tube formation
Regulates: positively regulates pancreas field specification
